MTERF4 (mitochondrial transcription termination factor 4)
Homo sapiens, ChEA3 tissue library, endocrine glands

Content: genes co-expressed with the factor in samples of this tissue

Co-expressed genes (300):
GOLGA8N KRT18P13 JMJD7-PLA2G4B POGZ MYO15B DCAF8 ECHDC2 NT5C2 BMP7 PAN2 MCF2L MATN2 ZMAT1 GTF2IRD2B RORC KLHL14 PLEKHH1 PBX4 ASAH1 SUGP2 ZSCAN18 IFT140 CDK5RAP3 TRMT9B FHIP1B
SLC25A29 HSD17B3 PAX8 AMY2B SLC20A2 KSR1 MBD6 WASH5P PLXNB1 CYTH1 SNED1 TG RIOX2 D2HGDH SRSF5 CIRBP SPARCL1 SLC25A27 RECQL5 PHC1 FAAH PKMP3 SULT1C2 TSHR ALDH1A1
ARHGEF17 C2CD5 ID4 FMOD DDX17 LUC7L2 SRRM2 GPRASP1 AKT2 GOLGA8J NKX2-1 SALL1 COL23A1 SLCO2A1 CTNND1 AIF1L GLCCI1 CCDC191 ESAM HIRA NEBL CSGALNACT1 FGFR2 RAPGEF3 VEGFA
RCBTB2 APBB2 ZNF418 PNISR DPY19L2 IYD RHPN1 PATZ1 RP11-529A4.4 PIGG AC255361.1 DYNC2I1 TRAPPC12 CPQ LENG8 CMAHP PRDM11 TSPOAP1 PHYKPL PNPLA7 PRDM16 SLC26A4 ZFP62 CD34 USP54
OLFML2A SYTL3 PABPC1L RNPC3 BNIP3P18 KCTD10 HHEX PFKFB2 ZNF10 AC009237.17 AC009238.7 RGL3 UPF3A EPM2AIP1 SDC2 DDX5 SCN4B ENTREP1 TSC2 LRIG3 GOLGA8B ZMIZ1 PRR15L OCA2 PODXL
LRIG1 ZNF767P MAGI1 NTRK2 ELMO1 MYO5C HSD17B4 ALS2CL WDR72 C16orf89 TARBP1 VSIG2 TOM1L2 PDE8B F11R CELSR2 AHSA2P TTC14 DUOXA1 HGSNAT TMEM50B UBA7 CDON RABGAP1 KLKB1
KLHL3 DMTF1 RRBP1 RNF144B RP11-949J7.8 GSTM2 SLTM TUBGCP6 KIF12 ATP4B RASSF4 DRC11 ABAT USP20 PTPRM PTPN21 ZDHHC11B IFT172 RFTN1 PLPP3 KIT CAMK1D DUOX1 FHDC1 TBC1D10C
WDR6 TIA1 COL4A3 GOLGA2P5 TMEM234 PLS3 GIMAP8 IPCEF1 CWH43 GOLGA8A MNMIP1 TDRP MAGOH2P ARVCF HNRNPH1 NKTR KCNC3 CCDC187 CPSF7 PDIA3 WDR27 REV1 ESRP2 APMAP ZNF84
FOS MINDY1 PDIK1L EPB41L4B ENOSF1 ACP6 RBPMS ANXA9 CPE IER2 PBX2 PLXNA2 PRKCQ EPHA3 CLUHP3 SAP25 CNDP2 RTEL1-TNFRSF6B CACNA1I PPFIBP2 ACOX2 SLC35E2B ADGRA3 SULF1 RUSF1
SF1 IFTAP KDM4B FNBP4 ACIN1 XPA AHCYL2 MRPS18AP1 CDH5 ERCC5 MUC15 RP4-669P10.19 SCUBE3 ENDOU KIFC3 ZNF740 VPS39 PUM2 LRRC75B BCL2 RP4-816N1.8 MARF1 POLI LTBP2 AC008746.5
BOC TRIM66 ENPP7P11 SNX5 FOXE1 BDH2 SNX1 KDR EGR1 TPT1 PRAG1 ZNF251 PILRB GPX3 MPPED2 ATP5MC1P3 SNRNP70 NPHP4 ARGLU1 CD81 TBCD CDR2 SFTA3 RNASET2 TPD52
SEMA4A NLRP1 FRAS1 LIPG CYBRD1 CRY2 KDM1B ZNF334 MMP15 EPS8L1 PAK1 N4BP2L1 BCAM DYNC1LI2 PPP1R14C PLA2G6 NSUN5P1 ADCY4 RCOR3 UBTF RGPD6 WDR19 ARHGAP6 RP11-57G22.1 CA4
